# sterol transport

Organism: Xenopus tropicalis
Source: Gene Ontology annotations
Aspect: biological process
Evidence codes: IBA biological aspect of ancestor; IEA electronic annotation

The directed movement of sterols into, out of or within a cell, or between cells, by means of some agent such as a transporter or pore. Sterols are steroids with one or more hydroxyl groups and a hydrocarbon side-chain in the molecule.

Genes annotated directly (3):
- npc1 (NPC intracellular cholesterol transporter 1): involved in, IBA
- npc1l1 (NPC1 like 1): involved in, IBA
- npc2 (Niemann-Pick disease, type C2): acts upstream of or within, IEA

Further genes annotated to more specific terms (28):
abcg1, abcg4, abcg5, abcg8, apoa1, apoa4, apoa5, apob, apoe, apom, arv1, cetp, gramd1a, gramd1b, gramd1c, ldlr, LOC101730739, LOC101733674, relch, scarb1, soat1, soat2, star, stard3, stard3nl,
stard4, stard5, tmem221

Identifier: GO:0015918
Parent terms: is a lipid transport; is a organic hydroxy compound transport
Child terms with annotated genes: cholesterol transport (27); intracellular sterol transport (11)
